regulation of mitochondrial transcription (GO:1903108)
Drosophila melanogaster, FlyEnrichr library GO Biological Process GeneRIF Predicted zscore

Set type: genes predicted for the term from their co-expression with genes already linked to it

Genes (15):
ago, Apc2, Chro, Cul1, ebi, hop, Mad, mbt, nito, polybromo, Ptp61F, pzg, Rox8, Sfmbt, Tudor-SN
